Organism: Homo sapiens
Source: Harmonizome dataset TargetScan Predicted Nonconserved microRNA Targets
Set type: microRNA
Association: target gene-microRNA associations predicted using nonconserved miRNA seed sequences
Measurement: association by computational motif search

Genes (64):
ARIH1, ZNF619, WNT8B, PARD6G, TMEM200A, AKAP7, ZSWIM2, EHMT1, LINC02902, CASC3, ZNF317, MID1, GAS7, AURKA, TLR6, DCLK2, SEMA6C, HABP2, ATP8B2, FAM32A, FGF5, TMEM268, C19orf25, EIF2AK1, SIGMAR1,
NRBP2, MIER2, VIPR2, CACFD1, CMIP, RGS3, STXBP1, YWHAB, ZCCHC4, CCDC27, FAM234A, CLN5, KIF1C, CALM3, CNTFR, NCOA7, CCAR2, REEP4, KIRREL2, TMEM181, ENO1, UBE2QL1, GOT2, SF1, IRF6,
FBXL3, AHCY, SLC11A2, ZNF579, PREX1, TESK2, ERP44, TNS3, BPTF, ARHGEF17, SYDE1, FNDC4, IGFBP3, ABCC3

Set: hsa-miR-4655-5p
Link: http://www.targetscan.org/cgi-bin/targetscan/vert_70/targetscan.cgi?mirg=hsa-miR-4655-5p
